retinal cone cell development (GO:0046549)
Rattus norvegicus, miEAA, GO Annotations indirect mature

microRNAs (1):
rno-miR-27a-3p
